Arnebia euchroma: curated Gene Ontology annotations
Source: UniProt-GOA
Evidence codes: EXP inferred from experiment

endoplasmic reticulum membrane (cellular component, GO:0005789)
- CYP76B74 (Geranylhydroquinone 3''-hydroxylase CYP76B74): located in, EXP PMID:30498024
